microRNA set: Zbtb34
Species: Mus musculus
Database: miEAA, miRTarBase mature

microRNAs (13):
- mmu-miR-3970
- mmu-miR-466i-3p
- mmu-miR-362-3p
- mmu-miR-9-5p
- mmu-miR-329-3p
- mmu-miR-297a-5p
- mmu-miR-3065-5p
- mmu-miR-425-5p
- mmu-miR-466f-3p
- mmu-miR-144-3p
- mmu-miR-706
- mmu-miR-30e-5p
- mmu-miR-467f
